Gene set: 17018611-Table2
Species: Homo sapiens
Database: Harmonizome dataset GeneSigDB Published Gene Signatures
Study: PMID:17018611
Link: http://genesigdb.org/genesigdb/signaturedetail.jsp?signatureId=17018611-Table2
Set type: PubMedID
Association: gene-PubMedID associations by PubMedID of publication reporting gene signature
Measurement: association by data aggregation

Genes (83):
ACTN1, ACTN4, ACVR1, AK1, ARHGDIA, BHLHE40, BTG3, CALD1, CCN2, CCND1, CDH1, CDH6, CDK14, CDK7, CDKN2C, CITED2, COL15A1, COL1A2, COL5A2, CORO1C, CTNND1, DLG5, DSG2, DSP, DST,
EGR1, EPCAM, EPS8, EXT1, FGFBP1, FZD4, GAB1, GABBR2, GDI2, GNG11, GPC3, HDGF, HSPB8, ID3, ID4, INHBB, ISG15, ITGA3, KRT19, LAMA3, LMO7, LUM, MAFB, MAP3K5, MSN,
MST1R, NCOA6, NET1, NID2, NOTCH2, PROCR, PTHLH, PTPN1, PTPRM, RGS2, S1PR1, SDC4, SERPINB6, SERPINE1, SERPINH1, SFN, SIRPA, SMARCC1, SPP1, SRGN, SRSF4, TCF4, TGIF1, TIMP3, TLE1,
TSPAN13, TWF1, TWIST1, VCL, WIPF1, WNT5A, YES1, ZNF275
